Vascular cell, Esophagus
Homo sapiens, CellMarker 2.0

Cell Ontology: CL:0008033
Papers: scRNA-seq assessment of the human lung, spleen, and esophagus tissue stability after cold preservation. Genome biology 2020 (PMID 31892341)
Tissue: Esophagus
Condition: normal

Marker genes (2):
- CCL21 (C-C motif chemokine ligand 21): experiment (PMID 31892341)
- VWF (von Willebrand factor): experiment (PMID 31892341)
